TG(16:1(9Z)/20:4(5Z,8Z,11Z,14Z)/20:5(5Z,8Z,11Z,14Z,17Z))
Homo sapiens, Harmonizome dataset HMDB Metabolites of Enzymes

Link: http://www.hmdb.ca/metabolites/HMDB48849
Set type: metabolite
Association: protein-metabolite associations by manual literature curation
Measurement: association by literature curation

Genes (34):
- APOA1 (apolipoprotein A1)
- APOA4 (apolipoprotein A4)
- APOA5 (apolipoprotein A5)
- APOB (apolipoprotein B)
- APOC3 (apolipoprotein C3)
- APOE (apolipoprotein E)
- CD36 (CD36 molecule (CD36 blood group))
- CEL (carboxyl ester lipase)
- CES1 (carboxylesterase 1)
- CETP (cholesteryl ester transfer protein)
- CPT1A (carnitine palmitoyltransferase 1A)
- CPT1B (carnitine palmitoyltransferase 1B)
- CPT2 (carnitine palmitoyltransferase 2)
- DGAT1 (diacylglycerol O-acyltransferase 1)
- DGAT2 (diacylglycerol O-acyltransferase 2)
- LIPA (lipase A, lysosomal acid type)
- LIPC (lipase C, hepatic type)
- LIPE (lipase E, hormone sensitive type)
- LIPF (lipase F, gastric type)
- LIPG (lipase G, endothelial type)
- LPL (lipoprotein lipase)
- MGLL (monoglyceride lipase)
- MOGAT1 (monoacylglycerol O-acyltransferase 1)
- MOGAT2 (monoacylglycerol O-acyltransferase 2)
- MOGAT3 (monoacylglycerol O-acyltransferase 3)
- MTTP (microsomal triglyceride transfer protein)
- P4HB (prolyl 4-hydroxylase subunit beta)
- PLB1 (phospholipase B1)
- PNLIP (pancreatic lipase)
- PNLIPRP1 (pancreatic lipase related protein 1)
- PNLIPRP2 (pancreatic lipase related protein 2 (gene/pseudogene))
- PNPLA3 (patatin like domain 3, 1-acylglycerol-3-phosphate O-acyltransferase)
- PNPLA4 (patatin like domain 4, phospholipase and triacylglycerol lipase)
- SLC27A1 (solute carrier family 27 member 1)
